Organism: Homo sapiens
Source: Enrichr library lncHUB lncRNA Co-Expression
Set type: genes whose expression correlates most with the named gene across public RNA-seq samples
Resource: https://amp.pharm.mssm.edu/lnchub/

Genes (100):
- UMPS (uridine monophosphate synthetase)
- TMEM201 (transmembrane protein 201)
- RMP64 (ribonuclease MRP subunit p64)
- ISY1 (ISY1 spliceosome associated protein)
- CHCHD6 (coiled-coil-helix-coiled-coil-helix domain containing 6)
- ZNF628 (zinc finger protein 628)
- NAA50 (N-alpha-acetyltransferase 50, NatE catalytic subunit)
- ATP1B3 (ATPase Na+/K+ transporting subunit beta 3)
- QTRT2 (queuine tRNA-ribosyltransferase accessory subunit 2)
- MCM2 (minichromosome maintenance complex component 2)
- ZBTB11 (zinc finger and BTB domain containing 11)
- NLRX1 (NLR family member X1)
- RPAP1 (RNA polymerase II associated protein 1)
- GMEB2 (glucocorticoid modulatory element binding protein 2)
- GTPBP8 (GTP binding protein 8)
- IGSF3 (immunoglobulin superfamily member 3)
- RNASEH1 (ribonuclease H1)
- TMEM185B (transmembrane protein 185B)
- ZXDC (ZXD family zinc finger C)
- GARIN2 (golgi associated RAB2 interactor family member 2)
- UFSP1 (UFM1 specific peptidase 1)
- MAP3K11 (mitogen-activated protein kinase kinase kinase 11)
- IPO4 (importin 4)
- TIMMDC1 (translocase of inner mitochondrial membrane domain containing 1)
- NECTIN1 (nectin cell adhesion molecule 1)
- ZNF324B (zinc finger protein 324B)
- FAM86C1P (family with sequence similarity 86 member C1, pseudogene)
- NPLOC4 (NPL4 homolog, ubiquitin recognition factor)
- CLCN7 (Cl-/H+ antiporter 7)
- LSG1 (large 60S subunit nuclear export GTPase 1)
- PKP1 (plakophilin 1)
- RAP2B (RAP2B, member of RAS oncogene family)
- INCENP (inner centromere protein)
- TBC1D22A (TBC1 domain family member 22A)
- RABGGTA (Rab geranylgeranyltransferase subunit alpha)
- HARBI1 (harbinger transposase derived 1)
- TMEM79 (transmembrane protein 79)
- AP5B1 (adaptor related protein complex 5 subunit beta 1)
- DHX37 (DEAH-box helicase 37)
- KPNA1 (karyopherin subunit alpha 1)
- RFT1 (RFT1 glycolipid translocator homolog)
- SEC22A (SEC22 homolog A, vesicle trafficking protein)
- WDR53 (WD repeat domain 53)
- GRWD1 (glutamate rich WD repeat containing 1)
- PRICKLE3 (prickle planar cell polarity protein 3)
- CIP2A (cellular inhibitor of PP2A)
- PLXNA1 (plexin A1)
- MAPKBP1 (mitogen-activated protein kinase binding protein 1)
- PCNX3 (pecanex 3)
- KRT6A (keratin 6A)
- DDX28 (DEAD-box helicase 28)
- ZNF526 (zinc finger protein 526)
- SLC49A4 (solute carrier family 49 member 4)
- PARD6G (par-6 family cell polarity regulator gamma)
- CCDC134 (coiled-coil domain containing 134)
- GTF2E1 (general transcription factor IIE subunit 1)
- AP5S1 (adaptor related protein complex 5 subunit sigma 1)
- ZBTB9 (zinc finger and BTB domain containing 9)
- MED15 (mediator complex subunit 15)
- FANCE (FA complementation group E)
- RAB7A (RAB7A, member RAS oncogene family)
- MICALL1 (MICAL like 1)
- GSK3B (glycogen synthase kinase 3 beta)
- NCBP2AS2 (NCBP2 antisense 2 (head to head))
- DPH2 (diphthamide biosynthesis 2)
- FBXL18 (F-box and leucine rich repeat protein 18)
- PIK3R4 (phosphoinositide-3-kinase regulatory subunit 4)
- DHX16 (DEAH-box helicase 16)
- TFG (trafficking from ER to golgi regulator)
- ZNF749 (zinc finger protein 749)
- RAB38 (RAB38, member RAS oncogene family)
- ISY1-RAB43 (ISY1-RAB43 readthrough)
- ACAD9 (acyl-CoA dehydrogenase family member 9)
- CC2D1B (coiled-coil and C2 domain containing 1B)
- MNT (MAX network transcriptional repressor)
- VARS1 (valyl-tRNA synthetase 1)
- REEP4 (receptor accessory protein 4)
- ZSCAN22 (zinc finger and SCAN domain containing 22)
- VPS18 (VPS18 core subunit of CORVET and HOPS complexes)
- RIOX1 (ribosomal oxygenase 1)
- KLHL21 (kelch like family member 21)
- TPRA1 (transmembrane protein adipocyte associated 1)
- EEFSEC (eukaryotic elongation factor, selenocysteine-tRNA specific)
- WDR4 (WDR4 tRNA N7-guanosine methyltransferase non-catalytic subunit)
- PSMD2 (proteasome 26S subunit ubiquitin receptor, non-ATPase 2)
- EIF4G1 (eukaryotic translation initiation factor 4 gamma 1)
- ZFP64 (ZFP64 zinc finger protein)
- NAIF1 (nuclear apoptosis inducing factor 1)
- TFIP11 (tuftelin interacting protein 11)
- CMSS1 (cms1 ribosomal small subunit homolog)
- TXNRD3 (thioredoxin reductase 3)
- WDR46 (WD repeat domain 46)
- TRAF7 (TNF receptor associated factor 7)
- RPS6KA4 (ribosomal protein S6 kinase A4)
- ABCF3 (ATP binding cassette subfamily F member 3)
- RUVBL1 (RuvB like AAA ATPase 1)
- BUB1B-PAK6 (BUB1B-PAK6 readthrough)
- ALG3 (ALG3 alpha-1,3- mannosyltransferase)
- BICD2 (BICD cargo adaptor 2)
- TRMT10C (tRNA methyltransferase 10C, mitochondrial RNase P subunit)

Gene list: ZBTB11-AS1
